Organism: Caenorhabditis elegans
Source: Alliance of Genome Resources disease annotations
Evidence codes: IEA electronic annotation

Associated genes (1):
- dyf-5 (Serine/threonine-protein kinase dyf-5): implicated via orthology, IEA based on CILK1 (Hsa), Cilk1 (Mmu)

Disease: endocrine-cerebro-osteodysplasia syndrome
A syndrome that is characterized by multiple congenital defects in endocrine, cerebral, and skeletal systems leading to neonatal mortality; it has material basis in mutation in the gene encoding intestinal cell kinase.
Identifier: DOID:0060641
Synonyms: ECO; ECO syndrome; endocrine-cerebroosteodysplasia
Parent terms: is a autosomal recessive disease; is a syndrome; is a endocrine system disease; is a central nervous system disease
